Gene list: regulation of oogenesis (GO:1905879)
Species: Drosophila melanogaster
Database: FlyEnrichr library GO Biological Process GeneRIF
Set type: genes linked to the term through PubMed papers that mention both

Genes (10):
tor, Cul3, wit, mir-980, Phf7, su(Hw), gcl, Nbr, Rbfox1, 192347
